Organism: Homo sapiens
Source: miEAA, miRPathDB GO Molecular function mature

microRNAs (24):
hsa-miR-101-3p, hsa-miR-125a-5p, hsa-miR-125b-1-3p, hsa-miR-125b-5p, hsa-miR-126-3p, hsa-miR-140-5p, hsa-miR-145-5p, hsa-miR-17-5p, hsa-miR-199a-5p, hsa-miR-19a-3p, hsa-miR-206, hsa-miR-31-3p, hsa-miR-34a-5p, hsa-miR-3646, hsa-miR-370-3p, hsa-miR-371b-3p, hsa-miR-376c-3p, hsa-miR-3927-3p, hsa-miR-451a, hsa-miR-494-3p, hsa-miR-497-5p, hsa-miR-6831-5p, hsa-miR-7-1-3p, hsa-miR-9-3p

microRNA set: MAP kinase kinase activity
